Organism: Caenorhabditis elegans
Source: WormBase phenotype annotations

Genes whose perturbation gives this phenotype (2):
- osm-9 (Ion transport domain-containing protein): (allele) WBPaper00043891
- tmc-1 (Transmembrane channel-like protein 1): (allele) WBPaper00049733

Phenotype: high pH avoidance defective
Animals fail to avoid a high pH (alkaline) environment as compared to control animals.  This is at very high pH, for example around pH11.
Identifier: WBPhenotype:0002385
Parent terms: is a chemical response variant
